# Hoxa13 (homeobox A13)

Organism: Mus musculus
Source: ChIP-Atlas target genes
Method: ChIP-seq peaks within 1 kb of the transcription start site, averaged over public experiments; at most 1,000 genes are listed

Genes ranked by mean peak score (1000):
Hoxc5, Zfp64, Trim2, Hoxa11, Papss1, Zdhhc7, Hoxb8, Hoxa4, Ckap2l, Hoxd9, H4c11, Bnip2, Vps36, Ankrd10, Hnrnpd, Hoxa9, Pak3, Asmt, Greb1, Fzd10, Pxk, Calcr, Sspn, Klhl5, Ranbp9,
Nr6a1, Nsmce3, Ctnnd1, Arln, Ctbs, Hoxc4, Gpr137b, Hoxd4, Meox1, Larp1, Oasl1, Pgpep1l, Cp, Pitrm1, Fmo6, Plpp3, Mrps18c, Helq, Krt35, Actbl2, Hoxb4, Med12l, Pth1r, Sesn1, Pnrc1,
Smad4, Fstl1, Abca8b, Slc35f5, Krt2, Rab5b, Pipox, Arhgap10, Spata31e2, Cyp17a1, Psma2, Mrpl32, Hand2, Nup107, Ilf2, Fcer1a, H4f16, Itpr1, Zfp61, Pigp, Plekhf2, Foxc2, Phlpp1, Shisa3, Zfp28,
Sfxn2, Arl3, Cbfa2t2, Nck2, Rnf4, Smarca2, Macroh2a1, Stra6l, 4931414P19Rik, Grcc10, Cic, Slc31a1, Sulf2, Esr1, Sulf1, Tmem181a, Apol11a, Uqcc1, Rhot2, Wdr49, Hoxd3, H2bc14, Iqschfp, Iqcj, Ttc3,
Tm9sf2, Chchd2l2, Ppfia1, Atg10, Phc2, Hoxc11, Hoxc6, C2cd5, Cd24a, Sema3c, Impa1, Bpnt1, Pus10, Gja1, Mknk1, Dclk1, Dhrs3, Taf11, Fbrs, Crot, Xrcc5, Cxxc4, Dct, Krt32, Nlk,
Pde4b, Serpinb12, Sdhaf4, Has2, Tspyl3, Popdc3, Clec5a, Pdcd6ip, Rrm1, Apol11b, Smad3, Zcchc7, Engase, Smad1, Zfp821, Disp1, Snx5, Or4c101, Prrx1, Pcdhga11, Mindy4, Atp5mg, Zfp260, Krt84, Anxa10,
Tssc4, Itprip, Diaph1, Zfp317, Sdf4, Prdm16, B3galt6, Coq3, Bid, Tex14, Tmem184c, Kdm5c, Pgghg, Trim23, Or52ac1, Nid2, Mgme1, Drosha, 6030458C11Rik, Bmp2, Tff3, Ppat, Ermp1, Sox6, Snx1,
Ddx1, Zfp820, Sephs1, Col9a1, Gjc1, Srsf7, C330018D20Rik, Sft2d1, Ifit2, Tmem245, Ripor2, Sntb2, Fgfr3, Mllt10, Gm5622, Topors, Tzmp1, Rerg, Lix1, Tbl2, Emilin3, Il17d, Pou6f1, Prss38, Or5k1b,
Bola1, Ntaq1, Sema3a, Dnm2, Smoc1, Nfatc2, Kmt5c, Cplx2, Dync2i2, Selenoi, Kif13a, Nup93, Adam28, Smad6, Setdb1, Serpinb13, Ctdp1, Sdr42e1, Pdlim4, Gm13283, Bad, Atad2, Ttr, Tmem138, Cyb561a3,
Ccng2, Tnks2, Akr1b8, Pla2g4a, Oxr1, Ptk2, Tlr6, Tanc1, Myb, Pacsin3, Sema6d, Tas2r114, Zkscan5, Gabpb2, Shcbp1, Hadh, Zan, Pou2af1, Pkp2, Stat3, N4bp2l2, Fbxl2, Dhx35, Acadsb, Abcg2,
Tnrc18, Plch1, Clec14a, Elp6, Btbd7, Usp39, Gm8126, Tcp11l2, Erg, Mbnl2, Dusp4, Atg4d, Hsd17b12, Hoxb13, Mnd1, Slc25a25, Itprid2, Sac3d1, Lims1, Bmf, Senp2, Defb11, Obox7, Usp5, Cdca3,
Mthfs, Tgif1, Slc22a14, Dnah6, Zfp870, Slc25a17, Hoxa3, Gnb2, Clca3b, Caly, Mad2l2, Draxin, Mettl15, Catip, Ddx4, Bud13, Med13l, Rfxank, Mef2bl, Borcs8, Iapp, Fam161a, Wdr20, Osbpl1a, Pfdn1,
Wbp1, Satb2, Pdp1, Or10d4b, Unc13a, Tfec, Mcub, Rsad2, 1700008O03Rik, Tlr4, Or9s18, Or10al5, Mfap1b, Paics, Eps15l1, Kmt2a, Ssbp3, Dhx33, Cntnap3, Ubr4, Hmgn2, Slc16a7, Tcaf1, Sec22c, Gpat4,
Dcun1d4, Plec, Sugp2, Ltbp1, Cacnb2, Armc6, Prdm11, Mapkbp1, Scfd1, Raet1e, Raet1a, Krt39, Simc1, Ift25, Sprr2d, Ltv1, Cartpt, Zranb3, Dnaaf9, Twf1, Hmgcs1, Tnrc6a, Pmepa1, Arhgap24, Edn3,
Arg1, Svopl, Mthfsl, Maco1, Zfp746, Tle4, Myo10, Ap2m1, Pcolce2, Birc2, Slc37a2, Pmf1, Cd82, Nckap5, Srp19, Itsn1, Cryzl1, Col17a1, Tcim, Supt7l, Slc4a1ap, Slc26a7, Rdm1, Nrxn1, Lcn6,
Cyth1, Zfp946, Kazn, Cpsf6, Rnf122, Huwe1, Wdr6, Vps4a, Cited1, Gm4861, Tmem260, Pigt, Or8c20, Sis, Tead1, Slc25a39, Pou1f1, Stag1, Shox2, Pcm1, Jund, Col3a1, Larp4, Pierce2, Ccpg1,
Usf2, Rps23, Ppp1r2, Kif27, Gins3, Elf2, Gtf3c6, Faap24, Commd3, Dedd, Gtpbp8, Eapp, Aspn, Vmn2r78, Lum, Dpep2, Calml4, Chac2, Csf1, Pde6a, Mob3b, Dgcr8, Ttc17, Axin2, Agk,
Zswim8, Mrpl45, Creb5, Clock, Psma8, Phf21b, Gmnc, Eml5, Pdlim3, Hoxc12, Ralbp1, Cenpc1, Lats2, Pdgfra, Kat6b, Lasp1, Jpt2, Ctsh, Vapb, Srsf11, Ncoa5, Polr1g, Borcs7, Adam29, Cdc42ep4,
Csnk1g2, Spart, Col5a2, Adgrl1, Katna1, Elavl2, Sh3gl2, Epcip, Zdhhc24, Mepe, Hexim1, Pla2g2f, Rbfox2, Ostf1, Nmrk1, Pdzk1, Mfsd8, Cd160, Rpl4, Atosa, C1qtnf9, Baz1a, Igf2bp3, Ybey, Taok3,
Pick1, Mcm3ap, Akap11, Abt1, Phox2b, Kcnj8, Tmem87b, Ahi1, Uggt1, Fgd4, Trim24, Tmem183a, Or4k35, Nfkb1, Mrps2, Gm5148, Ahcyl2, Taf8, Lemd3, Cradd, Or8k3, Grip1, Cdc6, Zbtb5, Hmgcll1,
Wipf1, Cdk15, Zfp592, Trim3, Sptan1, Myh15, Pgk1, Srrm2, Snrpb2, Or6c217, Eml6, Cfi, Bank1, Robo2, Osbp2, Cntrl, Qsox2, Elovl4, Znrf3, Tprkb, Cltc, Myo1b, Or4a68, Siral2, D16Ertd472e,
Amdhd2, Actr10, Tecrl, Stard5, Nanp, Dennd1b, Smim8, Enah, Tnpo1, Zfp688, Spink10, Slitrk3, Morc3, Mkln1, Fdxr, Fbxo38, Dgcr6, Mrpl22, Med11, Daw1, Cox8c, Tut4, Creb3l2, Nkx1-2, Bcl9l,
Rab3gap2, Poc1a, Med23, Vegfd, Gstz1, Akt2, Tbc1d30, Vil1, Hoxd11, Zfp672, Sh3bp5l, Smchd1, Pik3r3, Prss1, Or5p50, Katnal1, Mink1, Tmem154, Spidr, Sgms1, Paqr3, Or51i1, Nabp1, Gpr87, Golga5,
Kbtbd6, Ranbp2, Rad21l, Rbm33, Prkcg, Lbx2, Ctdsp1, Map4k5, Fmc1, Atl1, Rab3ip, Fryl, Gcnt2, Etv6, Dcun1d5, Timm10, Setd2, Pard6g, Fetub, Eef2k, Arpp21, Slc16a13, Ogt, Eif4b, Rpl18a,
Rbm46, Tcp11l1, 2300009A05Rik, Dap, Or4n4, Ofcc1, Ifna16, Krtap2-21, Fundc1, Defb29, Serinc5, Kcnip4, Ifnz, Gm19774, Etf1, Lyrm7, Rbms1, Pik3ca, Acss3, Ube2h, Ppfia2, Or1j16, Lmo4, LOC100861969, Klk7,
Kdm3a, Ect2l, Cnbd1, Lin9, Btbd8, Asf1b, Vax2, Rnpc3, Aven, Neurl4, Mrtfa, 2810408A11Rik, Hspa9, Hdac9, Cracr2a, Apc2, Areg, Or1o4, Or10a3m, Mtpap, Map1b, Btnl12, Csgalnact2, Ap1s2, H2bc6,
Inppl1, Dusp11, Rtn4, Ppp2r3a, Add3, 2310002L09Rik, Zfp488, Man1a, Ing1, Evx2, Wnk1, Tpd52l2, Atoh1, Slc25a30, Rbm12, Ifna12, Hrh4, Gm7244, Cpne1, Bcl7b, Sorbs2, Rfwd3, Gsto1, Fip1l1, Uimc1,
Nmral1, Mgat5, Zfp658, Tti2, Gpr12, Zfp760, Sox4, Pomt1, Scn2a, Mthfd2, Tapbp, Strbp, Rapgef4, Or6c1b, Or5m11b, Hemk2, Mesd, Gm17266, Csf2ra, Atl2, Masp1, Stk38l, Pagr1a, Elovl6, Pitpnc1,
Mcm9, Tmco6, Pfkl, Mmp9, Micu1, Ergic1, Eif5a, Ccz1, Psmg2, Nudcd1, Eny2, Cep76, Vmn1r124, Scara3, Rpn1, Or13n4, Olfm2, Glo1, Cog3, Chd1, B3gnt2, Agmo, 2310061I04Rik, Tgfbr3, Rnf111,
Myadml2, Alyref2, S1pr1, Ramp2, Mrpl15, Acp6, Trappc4, Twist2, Lama3, Prokr2, Polr1d, Pgap4, H4c4, Crebzf, Triobp, Pccb, Myl6, Krt87, Zscan30, Zfand6, Riok3, Or5b12, Krt40, Kmo, Zfp1,
BC107364, Scd2, Rit2, Poli, Ncoa4, Gtpbp6, Thra, Pcdh18, Hnrnpa1, Cfap44, Cbx5, Armcx4, Mrs2, Dmac1, Ctla4, Amy2a5, Tbc1d17, Rcan1, Dppa1, Akt1s1, Mrps31, Gpam, Gm5127, Epb41l2, Cwc22,
Hnrnpf, Nox4, Mr1, Mia2, Gramd1c, Gng12, Cep170, Tjp3, Pip5k1c, Echs1, Top3b, Tgfbrap1, Retreg1, Opcml, Lrrc19, Kansl2, Clec9a, Amy2a4, Amy2a3, Amy2a2, AI597479, AB010352, Srf, Casp4, Txnl4a,
Speer4f1, Irgq, Naa12, Arvcf, Peak1, Lrrc42, Hmg20a, Slc14a2, Rbfox3, Vps13b, Tbcb, Polr2i, Tbc1d16, Ccdc40, Zfp995, Unc80, Tuba3b, Spata46, Rnf113a2, Prok2, Pias3, Megf6, Lonp2, Akap9, Acnat2,
Sav1, Mpp2, Zfp395, Dcn, Tgfbr2, Tbc1d1, Ufsp1, Mgst3, Chka, Gpr15lg, Hoxb7, Homer1, Zfp146, Ttll4, Mllt3, Gpx7, Usf3, Smtn, Serpinb7, Or5ac15, Dcaf15, Cntn3, Boc, Arhgap21, Ppm1k,
LOC115486427, Snrpb, Dux, Gpbp1l1, Cenpm, Mterf2, Mideas, Trim12c, Snrpa, Rad54b, Prkag1, Marcks, Kpna6, G3bp1, BC049715, BC024978, Aunip, Vmn1r125, Ryk, Or11h7, Gtf2h4, Prkacb, Zfand3, Pggt1b, Dlgap5,
Nab1, Cntln, Rab5a, Plk1, Nuak2, H2az2, Gm1070, Rad51b, Mpzl1, Snrnp35, Zfp619, Tusc3, Tpra1, Tmem79, Tango6, Sytl4, Sycp3, Snx15, Rrad, Or5k17, Or8j3, Or5m5, Nrip1, Msr1, Lsm6,
Leng9, Ifi27, Galnt11, Dhx34, Armc8, Smim18, Otud4, Ice2, Taf15, Sdhaf2, Minar2, Fmo9, Cpsf7, Zbtb39, Znrf1, Trim71, Dusp6, Phf21a, Mrpl53, Hes1, Herpud1, Pde1a, Ccp110, Zfp352, Usp54,
Ugt2b38, Tjap1, Ppp1cb, Plac8, Palm, Kctd15, Gpr141b, Gpi1, Eef1akmt1, Baat, Ankrd34b, 4930524B15Rik, Nop58, Hjurp, H2bc15, H2ac15, A730008H23Rik, Pde1b, Ints13, Fgfr1op2, D930020B18Rik, Cnbp, Psd3, Mucl2, Mucl1,
Asb4, Osbp, Nprl3, Ubb, Nadk2, Mcc, Ak1, Aff3, Zfhx4, Cdh20, Zfp947, Vmn2r50, Snap23, Polr3gl, Pdrg1, Krtap4-13, Gtsf2, Gm6408, Krtap4-20, Fam151b, Dcun1d1, Lmo2, H3c13, H2bc18, Pgam1,
Mlip, Lingo2, Coq10a, Uhrf1, Srpk2, Gm973, Chaf1a, Tpbg, Ssh2, Pola2, Palb2, Ldb1, Dctn5, Zfp663, Trp63, Tmem131, Svep1, Sp8, Scel, Samd14, Rergl, Rab39b, Palld, Or56b34, Mybpc1
